Relations of Homo sapiens TFRC in MSigDB transcription factor motif sets, through Pathway Commons

TFRC has its expression controlled by E2F1; E4F1; ELF2; ESRRA; GABPA; GABPB2; HIF1A [PMID 10446188]; MAX [PMID 16508012]; MYC [PMID 16508012]; SF1; TCF3.